Organism: Homo sapiens
Source: Harmonizome dataset DISEASES Curated Gene-Disease Association Evidence Scores
Set type: disease
Association: gene-disease associations by integrating evidence from manual literature curation
Measurement: association by literature curation

Genes (8):
- ACTA1 (actin alpha 1, skeletal muscle)
- CFL2 (cofilin 2)
- KBTBD13 (kelch repeat and BTB domain containing 13)
- KLHL40 (kelch like family member 40)
- NEB (nebulin)
- TNNT1 (troponin T1, slow skeletal type)
- TPM2 (tropomyosin 2)
- TPM3 (tropomyosin 3)

Gene list: nemaline myopathy
A congenital structural myopathy characterized by generally non-progressive muscle weakness of varying severity; certain muscle fibers show the presence of rod-like structures called nemaline bodies. (Human Disease Ontology, DOID_3191)
